MARCHF10 (Homo sapiens): relations recorded in MSigDB transcription factor motif sets

MARCHF10 has its expression controlled by ATF3; EGR1; EGR2; EGR3; HSF1; HSF2; LEF1; POU2F1; PPARA; STAT5A; STAT5B; TCF4.